Adenosine A2a receptor (ADORA2A)
Therapeutic Target Database, successful target

Gene: ADORA2A
Synonyms: Adenosine receptor A2a; ADORA2; A2a Adenosine receptor; A(2A) adenosine receptor
Class: GPCR rhodopsin
Function: The activity of this receptor is mediated by G proteins which activate adenylyl cyclase. Receptor for adenosine.

Drugs by highest clinical status
Approved: Istradefylline (modulator); Regadenoson (modulator); Caffeine (antagonist)
Phase 3: Tozadenant (antagonist); Binodenoson (agonist); Apadenoson (agonist)
Phase 2: MRE-0094 (agonist); SCH 420814 (antagonist); UK-432097 (agonist); AZD4635 (antagonist); BIIB014 (antagonist); Dexefaroxan (agonist); AMP-579 (modulator); Tonapofylline (inhibitor)
Phase 1/2: V81444 (antagonist); ATL-313 (agonist); PBF509 (antagonist); OPA-6566 (agonist); AB928 (antagonist)
Phase 1: GW-328267 (modulator); EOS100850; PBF-999; SCH-442416 (inhibitor); KF-17837 (inhibitor)
Discontinued in Phase 3: PF-1913539 (antagonist)
Discontinued in Phase 2: BVT-115959 (agonist)
Discontinued in Phase 1: T-62 (antagonist); Lu-AA47070 (antagonist)
Terminated: ARISTEROMYCIN (inhibitor); METRIFUDIL (inhibitor); ZM-241385 (inhibitor); METHYLTHIOADENOSINE (inhibitor)
Investigative: (E,E)-8-(4-Phenylbutadien-1-yl)caffeine (inhibitor); 1-amino-2,4-bis(phenylthio)anthracene-9,10-dione (inhibitor); 7-Allyl-1,3-dipropyl-3,7-dihydro-purine-2,6-dione (inhibitor); N-(7-methoxy-4-phenylbenzofuran-2-yl)acetamide (inhibitor); 1-amino-4-methoxyanthracene-9,10-dione (inhibitor); (S)-DHPA (inhibitor); (3-amino-5-bromobenzofuran-2-yl)(phenyl)methanone (inhibitor); 6-Furan-2-yl-9-phenethyl-9H-purin-2-ylamine (inhibitor); 1-Ethyl-3-methyl-3,7-dihydro-purine-2,6-dione (inhibitor); 1,3,7-Tripropyl-3,7-dihydro-purine-2,6-dione (inhibitor); 9-Butyl-9H-adenine (inhibitor); 1-amino-2-phenoxyanthracene-9,10-dione (inhibitor); LUF-5437 (inhibitor); 2-amino-3-(m-tolylamino)naphthalene-1,4-dione (inhibitor); 1,3-Diallyl-7-methyl-3,7-dihydro-purine-2,6-dione (inhibitor); (E,E)-8-[4-(3-Bromophenyl)butadien-1-yl]caffeine (inhibitor); N6-(4-hydroxybenzyl)adenine riboside (inhibitor); (E,E)-8-[4-(3-Chlorophenyl)butadien-1-yl]caffeine (inhibitor); 1,3,8-Trimethyl-3,7-dihydro-purine-2,6-dione (inhibitor); 5-Azido-6-benzyl-2-methyl-[1,8]naphthyridine (inhibitor); Methyl 7-methoxy-4-phenylbenzofuran-2-ylcarbamate (inhibitor); 7-Propyl-7H-adenine (inhibitor); 9-(3-Hydroxypropyl)-9H-adenine (inhibitor); 1-aminoanthracene-9,10-dione (inhibitor); 9-Phenylethyl-9H-adenine (inhibitor); 9-But-3-enyl-9H-adenine (inhibitor); (Z)-8-(3-chlorostyryl)caffeine (inhibitor); Phenyl 7-methoxy-4-phenylbenzofuran-2-ylcarbamate (inhibitor); 1-amino-4-chloroanthracene-9,10-dione (inhibitor); 6-Furan-2-yl-9-phenyl-9H-purin-2-ylamine (inhibitor); 1-Allyl-3,7-dimethyl-3,7-dihydro-purine-2,6-dione (inhibitor); 1,4-diaminoanthracene-9,10-dione (inhibitor); 1,3-Dibenzyl-3,7-dihydro-purine-2,6-dione (inhibitor); 3-Isopropyl-1-methyl-3,7-dihydro-purine-2,6-dione (inhibitor); (E,E)-8-[4-(3-Fluorophenyl)butadien-1-yl]caffeine (inhibitor); 1-Phenyl-3-(4-pyridin-2-yl-thiazol-2-yl)-urea (inhibitor); 9-(2-Hydroxyethyl)-9H-adenine (inhibitor); 8-Br-adenine (inhibitor); 9-Cyclopropyl-9H-adenine (inhibitor); N-(4-Pyridin-2-yl-thiazol-2-yl)-benzamide (inhibitor); 9-(2-Hydroxypropyl)-9H-adenine (inhibitor); 7-Allyl-1,3-dimethyl-3,7-dihydro-purine-2,6-dione (inhibitor); 9-BENZYL-9H-ADENINE (inhibitor); 9-Cycloheptyl-9H-adenine (inhibitor); MSX-3 (modulator); N-(3-Phenyl-[1,2,4]thiadiazol-5-yl)-benzamide (inhibitor); 7-Isopropyl-7H-adenine (inhibitor); 4-amino-2-p-tolylisoindoline-1,3-dione (inhibitor); 8-Bromo-9-phenylethyl-9H-adenine (inhibitor); 2-Amino-4,6-diphenyl-pyrimidin-5-carbonitrile (inhibitor); 9-(sec-Butyl)-9H-adenine (inhibitor); 6-(furan-2-yl)-9H-purin-2-amine (inhibitor); 4-Amino-2,6-diphenyl-pyrimidine-5-carbonitrile (inhibitor); 4-(ethylthio)-6-phenyl-1,3,5-triazin-2-amine (inhibitor); 3-Benzyl-7-methyl-[1,8]naphthyridin-4-ol (inhibitor); 9-Methyl-8-[1,2,3]triazol-2-yl-9H-purin-6-ylamine (inhibitor); 9-(3-nitrobenzyl)-6-(furan-2-yl)-9H-purin-2-amine (inhibitor); 9-Benzyl-8-bromo-9H-adenine (inhibitor); 2-p-tolyl-2H-pyrazolo[3,4-c]quinolin-4-amine (inhibitor); 9-Ethyl-9H-adenine (inhibitor)
Investigative: Phenyl(2-(trifluoromethyl)quinolin-4-yl)methanol (inhibitor); 9-Methyl-9H-adenine (inhibitor); N6-[(4-Nitro)-phenyl]-9-benzyl-2-phenyladenine (inhibitor); 2-m-tolyl-2H-pyrazolo[3,4-c]quinolin-4-amine (inhibitor); 2-amino-N-benzyl-6-phenyl-9H-purine-9-carboxamide (inhibitor); 2-Amino-4,6-di-thiophen-2-yl-nicotinonitrile (inhibitor); 2-ethyl-4-(furan-2-yl)thieno[3,2-d]pyrimidine (inhibitor); 9-(3-aminobenzyl)-6-(furan-2-yl)-9H-purin-2-amine (inhibitor); 2-amino-6-phenyl-4-p-tolylnicotinonitrile (inhibitor); 2-(3''-(benzoimidazole-1''-yl)ethyloxy)adenosine (inhibitor); 2-ethyl-4-(thiophen-2-yl)thieno[3,2-d]pyrimidine (inhibitor); 9-(4-nitrobenzyl)-6-(furan-2-yl)-9H-purin-2-amine (inhibitor); 2-(2-furyl)-6-(1H-pyrazol-1-yl)pyrimidin-4-amine (inhibitor); 2,6-Diphenyl-pyrimidin-4-ylamine (inhibitor); 3-Benzyl-7-methyl-[1,8]naphthyridine-4-thiol (inhibitor); 2-phenyl-2H-pyrazolo[3,4-c]quinolin-4-amine (inhibitor); 2-chloro-4-(thiophen-2-yl)thieno[3,2-d]pyrimidine (inhibitor); 1-Methyl-8-phenyl-3,7-dihydro-purine-2,6-dione (inhibitor); 2-Amino-6-phenyl-4-thiophen-2-yl-nicotinonitrile (inhibitor); 4-(thiazol-2-yl)thieno[3,2-d]pyrimidin-2-amine (inhibitor); 9-benzyl-6-(furan-2-yl)-9H-purin-2-amine (inhibitor); FR-166124 (inhibitor); SCH-63390 (inhibitor); N6-[(4-Amino)-phenyl]-9-benzyl-2-phenyladenine (inhibitor); CGS 21680 (agonist); 2-ethyl-4-(pyridin-2-yl)thieno[3,2-d]pyrimidine (inhibitor); 2-Amino-4-phenyl-6-thiophen-2-yl-nicotinonitrile (inhibitor); Kuanoniamine D (inhibitor); 2-Amino-4,6-diphenyl-nicotinonitrile (inhibitor); Cyclohexyl-(2-phenoxy-9H-purin-6-yl)-amine (inhibitor); 2-Amino-4,6-diphenyl-pyrimidine (inhibitor); 4-(furan-2-yl)thieno[3,2-d]pyrimidin-2-amine (inhibitor); 1,3-Diisobutyl-3,7-dihydro-purine-2,6-dione (inhibitor); 2-chloro-4-(thiazol-2-yl)thieno[3,2-d]pyrimidine (inhibitor); 4-(furan-2-yl)-7H-pyrrolo[2,3-d]pyrimidin-2-amine (inhibitor); PSB-09120 (inhibitor); 8-Bromo-9-(but-3-enyl)-9H-adenine (inhibitor); Alloxazine (inhibitor); 2-ethyl-4-(furan-3-yl)thieno[3,2-d]pyrimidine (inhibitor); 5-Butyl-8-phenyl-3H-[1,2,4]triazolo[5,1-i]purine (inhibitor); N-(2,6-diphenylpyrimidin-4-yl)-2-ethylbutyramide (inhibitor); 2-(3''-pyrrolylethyloxy)adenosine (inhibitor); N-(2,6-diphenylpyrimidin-4-yl)isobutyramide (inhibitor); 2,6-diphenyl-8-ethyl-1-deazapurine (inhibitor); 2,6-diphenyl-8-tButyl-1-deazapurine (inhibitor); 2-(hex-1-ynyl)-N6-methoxyadenosine (inhibitor); 8-Bromo-9-cyclohexyl-9H-adenine (inhibitor); 9-Ethyl-8-phenylethynyl-9H-purin-6-ylamine (inhibitor); N-(4,6-diphenylpyrimidin-2-yl)propionamide (inhibitor); 2-ethynyl-N6-methoxyadenosine (inhibitor); 8-Bromo-9-ethyl-9H-adenine (inhibitor); N*6*-Cyclohexyl-N*2*-phenyl-9H-purine-2,6-diamine (inhibitor); 2,6-dphenyl-8-propyl-1-deazapurine (inhibitor); 8-Bromo-9-propyl-9H-adenine (inhibitor); N-(2,6-diphenylpyrimidin-4-yl)propionamide (inhibitor); 2-(3''-(6''-chloro-indolyl)ethyloxy)adenosine (inhibitor); 1,3-Diethyl-3,7-dihydro-purine-2,6-dione (inhibitor); LUF-5433 (inhibitor); N6-methoxy-2-[(4-pyridinyl)ethynyl]adenosine (inhibitor); 2-(3''-(4''-bromo-indolyl)ethyloxy)adenosine (inhibitor)
Investigative: 1,3-Dipropyl-3,7-dihydro-purine-2,6-dione (inhibitor); N6-methoxy-2-phenylethynyladenosine (inhibitor); 5,7-dibromo-9H-pyrido[3,4-b]indol-6-ol (inhibitor); 9-Propyl-9H-adenine (inhibitor); PSB-0788 (inhibitor); 2-(3''-indolylethyloxy)adenosine (inhibitor); PD-115199 (inhibitor); 1,3-Diallyl-3,7-dihydro-purine-2,6-dione (inhibitor); 2-(4-hydroxypent-1-yl)-N6-methoxyadenosine (inhibitor); N-(2,6-diphenylpyrimidin-4-yl)-3-methylbutyramide (inhibitor); N-(2,6-diphenylpyrimidin-4-yl)butyramide (inhibitor); 2-tolyl-6-phenyl-9H-purine (inhibitor); 2-[(4-acetylphenyl)ethynyl]-N6-methoxyadenosine (inhibitor); Cyclohexyl-(2-phenylsulfanyl-9H-purin-6-yl)-amine (inhibitor); 1H-Imidazo[4,5-c]quinolin-4-ylamine HCl (inhibitor); LUF-5957 (inhibitor); 2-(3''-(5''-methoxy-indolyl)ethyloxy)adenosine (inhibitor); 2-(4-methyl-1H-benzo[d]imidazol-2-yl)quinoxaline (inhibitor); 9-Cyclobutyl-9H-adenine (inhibitor); PSB-601 (inhibitor); N6-methoxy-2-[(4-pentylphenyl)ethynyl]adenosine (inhibitor); 2-Cyclopentyl-1H-imidazo[4,5-c]quinolin-4-ylamine (inhibitor); 8-Phenyl-1-propyl-3,7-dihydro-purine-2,6-dione (inhibitor); N-(5-Benzoyl-4-phenylthiazol-2-yl)benzamide (inhibitor); 9-Cyclopentyl-9H-adenine (inhibitor); LUF-5767 (inhibitor); 9-Isopropyl-9H-adenine (inhibitor); 2-(5-cyano-1-pent-1-ynyl)-N6-methoxyadenosine (inhibitor); 2,6,8-triphenyl-9H-purine (inhibitor); 8-Bromo-9-(2,3-dihydroxypropyl)-9H-adenine (inhibitor); 1-METHYLXANTHINE (inhibitor); 2-Amino-4,6-di-furan-2-yl-nicotinonitrile (inhibitor); N6-methoxy-2-[(2-pyridinyl)ethynyl]adenosine (inhibitor); 2-(3''-(6''-bromo-indolyl)ethyloxy)adenosine (inhibitor); 2-(3''-(5''-iodo-indolyl)ethyloxy)adenosine (inhibitor); 2-(3''-(5''-fluoro-indolyl)ethyloxy)adenosine (inhibitor); 2,6-diphenyl-8-methyl-1-deazapurine (inhibitor); (2R,3S)-3-(6-Amino-purin-9-yl)-nonan-2-ol (inhibitor); 2-phenylpropoxyadenosine (inhibitor); 2-(2''-indolylethyloxy)adenosine (inhibitor); 2-[(4-fluorophenyl)ethynyl]-N6-methoxyadenosine (inhibitor); 2-(4-chlorophenyl)-6-phenyl-9H-purine (inhibitor); 2-(3''-(5''-bromo-indolyl)ethyloxy)adenosine (inhibitor); 2-Phenyl-1H-imidazo[4,5-c]quinolin-4-ylamine (inhibitor); LUF-5956 (inhibitor); N6-methoxy-2-[(4-methoxyphenyl)ethynyl]adenosine (inhibitor); 2,6-diphenyl-1-deazapurine (inhibitor); ST-1535 (inhibitor); GNF-PF-2700 (inhibitor); 2-(4-ethylthiobenzimidazol-2-yl)quinoxaline (inhibitor); 2-(3''-(5''-hydroxyindolyl)ethyloxy)adenosine (inhibitor); LUF-5417 (inhibitor); 2-Amino-4-furan-2-yl-6-phenyl-nicotinonitrile (inhibitor); 2-(6-amino-8-bromo-9H-purin-9-yl)ethanol (inhibitor); 2-(1H-benzo[d]imidazol-2-yl)quinoxaline (inhibitor); 2-(3''(5''-chloro-indolyl)ethyloxy)adenosine (inhibitor); N6-methoxy-2-[2-(trimethylsilyl)ethynyl]adenosine (inhibitor); 6-guanidino-2-(3''-indolylethyloxy)adenosine (inhibitor); 2-(3''(7''-bromo-indolyl)ethyloxy)adenosine (inhibitor); 8-Bromo-9-methyl-9H-adenine (inhibitor)
Investigative: 2,6-diphenyl-9H-purine (inhibitor); 9-Allyl-8-bromo-9H-adenine (inhibitor); 8-Bromo-9-(2-butyl)-9H-adenine (inhibitor); 1-Butyl-8-phenyl-3,7-dihydro-purine-2,6-dione (inhibitor); 2-Amino-6-furan-2-yl-4-phenyl-nicotinonitrile (inhibitor); (1H-Imidazo[4,5-c]quinolin-4-yl)-phenyl-amine HCl (inhibitor); 8-propyl-2,6-diphenyl-9H-purine (inhibitor); 8-Bromo-9-(2-hydroxypropyl)-9H-adenine (inhibitor); LUF-5962 (inhibitor); Isoguanosine (inhibitor); N6-methoxy-2-[(3-pyridinyl)ethynyl]-adenosine (inhibitor); Galangin (inhibitor); N-(2,6-diphenylpyrimidin-4-yl)acetamide (inhibitor); 5,7-diphenyl-3H-imidazo[4,5-b]pyridin-2-ol (inhibitor); 2,6-diphenyl-8-(1-ethylpropyl)-1-deazapurine (inhibitor); N-(2-(furan-2-yl)-3,4'-bipyridin-6-yl)acetamide (inhibitor); 3-noradamantyl-1,3-dipropylxanthine (inhibitor); 8-Bromo-9-cyclobutyl-9H-adenine (inhibitor); LUF-5978 (inhibitor); 8-Bromo-9-isopropyl-9H-adenine (inhibitor); 8-Bromo-9-cyclopentyl-9H-adenine (inhibitor); 8-bromo-9-isobutyl-9H-purin-6-amine (inhibitor); 8-Bromo-9-(3-hydroxypropyl)-9H-adenine (inhibitor); 2,5'-dichloro-5'-deoxy-N6-cyclopentyladenosine (inhibitor); N6-((+/-)-endo-norborn-2-yl)adenosine (inhibitor); [3H]OSIP339391 (inhibitor); [3H]NECA (inhibitor); R-N6-(phenylisopropyl)adenosine (inhibitor); Ethyl 5-benzoyl-4-phenylthiazol-2-ylcarbamate (inhibitor); 2-ethyl-4-(thiazol-2-yl)thieno[3,2-d]pyrimidine (inhibitor); [3H]CCPA (inhibitor); 8-PHENYL THEOPHYLLINE (inhibitor); LUF-5980 (inhibitor); SB-298 (inhibitor); LUF-5981 (inhibitor); 8-Bromo-9-(sec-butyl)-9H-adenine (inhibitor); GNF-PF-2224 (inhibitor); N6-CYCLOPENTYLADENOSINE (inhibitor); isobutylmethylxanthine (inhibitor); 4-(4-butylpiperidin-1-yl)-1-o-tolylbutan-1-one (inhibitor)
